posterior spiracle primordium
Drosophila melanogaster, FlyBase phenotype annotations (phenotypic class, or the anatomical structure affected)

Primordium of the posterior spiracle of the larva. Originates in the posterior half of the lateral ectoderm of abdominal segment 8 during stage 12. A group of cells that are more basophilic that those surrounding them form a deep groove and fuse with the posterior arm of the tracheal primordium of A8 (tracheal metamere 10).

Identifier: FBbt:00000197
Synonyms: embryonic posterior spiracle
Parent terms: is a embryonic/larval spiracle primordium; part of late extended germ band embryo; part of dorsal closure embryo

Genes whose perturbation gives this phenotype (14):
- Taldo (Transaldolase): tal<unspecified> PMID:17439302
- ct (cut): ct<db7> PMID:22438831
- tsl (torso-like): tsl<604> PMID:8107870
- Stat92E (Signal-transducer and activator of transcription protein at 92E): Stat92E<6349> (germline clone) PMID:16277982
- mys (myospheroid): mys<P9> PMID:11950944
- shg (shotgun): shg<2> PMID:17113384
- Pex1 (Peroxin 1): Pex1<s4868> (embryonic stage 15) PMID:21669930
- dome (domeless): dome<unspecified> (germline clone) PMID:16277982
- sqh (spaghetti squash): sqh<1> (germline clone) PMID:17021037
- pll (pelle): pll<7> PMID:3123323
- cv-c (crossveinless c): cv-c<M62> PMID:15843408; cv-c<7> PMID:17021037
- upd3 (unpaired 3): upd3<UE69> PMID:16277982
- RhoGEF2 (Rho guanine nucleotide exchange factor 2): RhoGEF2<04291> PMID:17021037
- arm (armadillo): arm<4> PMID:12086463
